MP_ABNORMAL_OLFACTORY_NERVE_MORPHOLOGY
Mus musculus, MSigDB 2026.2.Mm, Mammalian Phenotype Ontology

any structural anomaly of the first cranial nerve, which conveys the sense of smell

Exact source: MP:0005236

Members (18):
Atp11a, Brd2, Cnga2, Cntn4, Dlx5, Ebf2, Ehbp1l1, Gli3, Klf7, Lgals1, Morc2a, Npc1, Pax6, Psph, Sh2d3c, Zeb1, Zfp423, Zic3
